# GW869641X

Organism: Homo sapiens
Source: Probes & Drugs

Targets (15):
- CIT (citron rho-interacting serine/threonine kinase): inhibitor; biochemical pActivity 5.96
- RIPK2 (receptor interacting serine/threonine kinase 2): inhibitor; biochemical pActivity 6.14
- CSNK1D (casein kinase 1 delta): inhibitor; biochemical pActivity 6.73
- TESK2 (testis associated actin remodelling kinase 2): inhibitor; biochemical pActivity 5.73
- PKN3 (protein kinase N3): inhibitor; biochemical pActivity 7.01
- STK10 (serine/threonine kinase 10): inhibitor; biochemical pActivity 5.76
- HSP90B1 (heat shock protein 90 beta family member 1): inhibitor; biochemical pActivity 5.9
- PRKD3 (protein kinase D3): inhibitor; biochemical pActivity 8.45
- TGFBR1 (transforming growth factor beta receptor 1): inhibitor; biochemical pActivity 9.07; cellular pActivity 7.44
- ACVR1B (activin A receptor type 1B): inhibitor; biochemical pActivity 9.15
- PRKD2 (protein kinase D2): inhibitor; biochemical pActivity 8.85
- CSNK1E (casein kinase 1 epsilon): inhibitor; biochemical pActivity 6.38
- TGFBR2 (transforming growth factor beta receptor 2): inhibitor; biochemical pActivity 6.44
- MAPK10 (mitogen-activated protein kinase 10): inhibitor; biochemical pActivity 5.94
- MAP4K2 (mitogen-activated protein kinase kinase kinase kinase 2): inhibitor; biochemical pActivity 6.17
